Organism: Gallus gallus
Source: Gene Ontology annotations
Aspect: molecular function
Evidence codes: IBA biological aspect of ancestor; IEA electronic annotation; ISS sequence or structural similarity

Genes annotated directly (1):
- COQ5 (coenzyme Q5, methyltransferase): enables, IEA; IBA; ISS

GO term: 2-methoxy-6-polyprenyl-1,4-benzoquinol methyltransferase activity
Catalysis of the reaction: a 2-methoxy-6-all-trans-polyprenyl-1,4-benzoquinol + S-adenosyl-L-methionine = a 6-methoxy-3-methyl-2-all-trans-polyprenyl-1,4-benzoquinol + S-adenosyl-L-homocysteine + H+.
Identifier: GO:0008425
Synonyms: 2-polyprenyl-6-methoxy-1,4-benzoquinone methylase activity; 2-polyprenyl-6-methoxy-1,4-benzoquinone methyltransferase activity; coenzyme Q biosynthesis methyltransferase activity; coenzyme Q biosynthetic process methyltransferase activity
Parent terms: is a C-methyltransferase activity
